Organism: Nakaseomyces glabratus CBS 138
Source: Gene Ontology annotations
Aspect: molecular function
Evidence codes: IEA electronic annotation

Genes annotated directly (1):
- MET22 (3'(2'),5'-bisphosphate nucleotidase): enables, IEA

GO term: inositol-1,4-bisphosphate 1-phosphatase activity
Catalysis of the reaction: 1D-myo-inositol 1,4-bisphosphate + H2O = 1D-myo-inositol 4-phosphate + phosphate.
Identifier: GO:0004441
Parent terms: is a inositol bisphosphate phosphatase activity
